Split foot (HP:0001839)
Homo sapiens, Enrichr library Human Phenotype Ontology

Set type: genes associated with a phenotype
Resource: http://www.human-phenotype-ontology.org/

Genes (9):
- DLX5 (distal-less homeobox 5)
- FGFR2 (fibroblast growth factor receptor 2)
- LRP4 (LDL receptor related protein 4)
- PORCN (porcupine O-acyltransferase)
- SALL1 (spalt like transcription factor 1)
- SNX3 (sorting nexin 3)
- TP63 (tumor protein p63)
- WNT10B (Wnt family member 10B)
- WNT7A (Wnt family member 7A)
